increased number of Smp foci
Schizosaccharomyces pombe, PomBase single-locus phenotype annotations

A cell phenotype in which the cell contains more Smp foci than normal.

Identifier: FYPO:0007355
Synonyms: increased number of Smp dots
Parent terms: is a abnormal cellular physical quality phenotype

Genes whose perturbation gives this phenotype (2):
- pab2 (poly(A)-binding protein Pab2): pab2delta (deletion, microscopy) PMID:31811152
- rhn1 (RNA polymerase II transcription termination factor): rhn1delta (deletion, microscopy) PMID:31811152
